Oculopharyngeal Muscular Dystrophy 2
Homo sapiens, Rat Genome Database disease ontology annotations

An autosomal dominant muscle disorder characterized by early-onset ptosis, ophthalmoplegia, dysphagia, variable respiratory insufficiency, and proximal limb muscle weakness. Caused by heterozygous mutation in the HNRNPA2B1 gene on chromosome 7p15.

Identifier: DOID:9000844
Synonyms: OPMD2
Parent terms: is a oculopharyngeal muscular dystrophy
Evidence codes: IAGP association of genotype and phenotype

Genes annotated directly (1):
- HNRNPA2B1 (heterogeneous nuclear ribonucleoprotein A2/B1): IAGP from ClinVar; IAGP from OMIM; IAGP from ClinVar PMID:25741868
